Organism: Sus scrofa
Source: Gene Ontology annotations
Aspect: biological process
Evidence codes: IEA electronic annotation

Genes annotated directly (1):
- TERF1 (telomeric repeat binding factor 1): involved in, IEA

GO term: negative regulation of establishment of RNA localization to telomere
Any process that stops, prevents or reduces the frequency, rate or extent of establishment of RNA localization to telomere.
Identifier: GO:1904911
Synonyms: down regulation of establishment of RNA localisation to telomere; down regulation of establishment of RNA localization to telomere; down-regulation of establishment of RNA localisation to telomere; down-regulation of establishment of RNA localization to telomere; downregulation of establishment of RNA localisation to telomere; downregulation of establishment of RNA localization to telomere
Parent terms: is a negative regulation of biological process; is a regulation of establishment of RNA localization to telomere
Regulates: negatively regulates establishment of RNA localization to telomere
